JJN3
Homo sapiens, Harmonizome dataset CCLE Cell Line Gene CNV Profiles

cell line derived from haematopoietic_and_lymphoid_tissue (Cancer Cell Line Encyclopedia)

Set type: cell line
Association: gene-cell line associations by copy number variation of gene across cell lines
Measurement: copy number variation by microarray

High copy number (231):
LOC401134, IL17A, IL17F, MIR133B, MIR206, MCM3, PKHD1, SPAG17, MIR4491, POU2AF1, LOC100132078, SIK2, BTG4, HOATZ, MIR34B, LAYN, MIR34C, COLCA1, POU2AF3, SMAD4, CYP21A1P, TNXA, CYP21A2, DXO, C4A,
C4B_2, WHR1, C4B, MIR1236, SKIC2, NELFE, SNHG32, HSPA1B, SNORD48, SNORD52, NEU1, CFB, HSPA1A, EHMT2, C2, SLC44A4, ZBTB12, SAPCD1, VWA7, VARS1, LSM2, HSPA1L, HEXIM2, HEXIM1, TBCK,
DDAH2, MSH5, MSH5-SAPCD1, CLIC1, MPIG6B, LOC340357, CPNE5, C6orf89, PPIL1, PPP3CA-DT, MIR3926-1, MIR3926-2, LONRF1, ACBD4, FMNL1, NPNT, LY6G6F, LY6G6C, LY6G6D, ABHD16A, LY6G6E, CSNK2B, C6orf47, LY6G5C, LY6G5B,
MIR4646, GPANK1, C8orf48, GFAP, DNAAF19, C1QL1, KIF18B, EFTUD2, MTCH1, PI16, PPP3CA, HNRNPKP3, DLC1, API5, STYK1, MAP3K14, DCAKD, MAP3K14-AS1, SPATA32, NMT1, FGD2, NDNF, MIR129-2, SYT13, TTC17,
TNIP3, CHST1, LOC100507384, MIR670, SEC14L1P1, ALKBH3-AS1, ALKBH3, LOC221122, TP53I11, TSPAN18, PRDM11, LINC02716, MIR124-1HG, MIR124-1, ALX4, C11orf96, ACCSL, MIR597, SNORD67, MIR598, CD82, LRP4-AS1, LRP4, LOC157273, MIR1322,
MIR4660, SLC35C1, MTMR9, ERI1, PRAG1, PPP1R3B, CLDN23, ACCS, EXT2, MIR5582, TNKS, FREY1, CRY2, MAPK8IP1, PEX16, LARGE2, PHF21A, PRSS55, PINX1, HSD17B12, MFHAS1, CREB3L1, C8orf74, PLCD3, RP1L1,
CHRM4, MDK, DGKZ, MIR4688, MIR3160-2, MIR3160-1, SOX7, LOC728175, HARBI1, CKAP5, LOC100507205, IRF2, ATG13, AMBRA1, CSTPP1, ZNF408, F2, FAM86B3P, FAM106C, MSRA, TRMT9B, ARHGAP1, USP32P1, CCDC144A, SOCS7,
F9, SRD5A1P1, MIR320D2, LDOC1, GPR179, MRPL45, LOC440434, TNXB, SPANXD, CDR1, SOX3, LINC00632, SPANXC, FGF13, HLA-H, HNRNPR, MAGEC3, MIR5700, CEP83-DT, MAGEC2, HGF, CXorf66, MIR505, TCEA3, ASAP3,
SPANXB1, ARHGAP23, ZNF436-AS1, ZNF436, TMCC3, METTL4, NDC80, CEP83, MAGEC1, CBX3P2, SPANXN4, MIR548AC, ATP11C, ANKRD28, MCF2, SPANXN2, SLITRK4, UBE2NL, BTD, SPANXN1, SPANXN3, MIR890, MIR888, MIR892A, MIR892B,
MIR891B, MIR891A, SLITRK2, PATJ, KCNU1, DDX4

Low copy number (164):
KCNMB4, MIR548AN, SIPA1L1, P2RY4, KLF8, ANO9, MIR4436A, ANKRD36BP2, GRK5, CYP24A1, FER, PLSCR3, MIR324, ACADVL, BCL6B, SLC16A11, LOC100506713, SLC16A13, MIR497, RNASEK-C17orf49, ALOX12, RNASEK, BACC1, CLEC10A, MIR195,
MIR497HG, GABARAP, SLC2A4, DVL2, CTDNEP1, PHF23, ELP5, CLDN7, ASGR1, ASGR2, NLGN2, TMEM256-PLSCR3, TMEM256, YBX2, TNK1, NEURL4, EIF5A, GPS2, ACAP1, TMEM95, TNFSF13, TNFSF12-TNFSF13, TNFSF12, SLC35G6, POLR2A,
ALOX12P2, DLG4, CHRNB1, ZBTB4, SPEM2, SPEM1, FGF11, TMEM102, KCTD11, RELN, H2BW1, EFNB3, TEKT1, LINC00221, CLDN10, CLDN10-AS1, SNORD10, SENP3-EIF4A1, SNORA67, SNORA48, EIF4A1, SENP3, WRAP53, TAOK3, FBXO7,
ADAM6, MPDU1, CD68, LOC440704, SHLD2P1, SOX15, DNAH2, ARHGAP6, SAT2, SPACA5, SPACA5B, FXR2, SHBG, FAM30A, ARHGAP26, ATP1B2, ACTR3BP2, ANK3, FAM133DP, DISP1, LINC00226, FAM95A, SPATA31C1, GGT8P, ANKRD20A8P,
SLC8A1-AS1, TFDP1, TEKT4, LOC442028, LOC654342, MAL, KCNIP3, PROM2, ZNF2, ZNF514, MRPS5, ABLIM2, TRIM43B, TRIM43, FAHD2A, SNRNP200, CIAO1, STARD7-AS1, TMEM127, STARD7, DUSP2, ASTL, ITPRIPL1, ADRA2B, GPAT2,
FAHD2CP, NALF1, PLXDC2, ARID5A, NEURL3, NCAPH, MIR3127, CNNM4, ANKRD39, CNNM3, ANKRD23, LMAN2L, FER1L5, KANSL3, COX5B, VWA3B, CNGA3, SEMA4C, FAM178B, TXNDC9, LYG1, LIPT1, C2orf15, ADAD2, PRKG1,
ACTR1B, ZAP70, COA5, UNC50, MGAT4A, EIF5B, REV1, LYG2, TSGA10, MRPL30, MITD1, CHST10, PDCL3, LOC1720
